Organism: Homo sapiens
Source: DIANA-TarBase v9 (part 1 of 2)

Targets supported by Chimeric fragments (19):
CHAC1, BPNT2, YRDC, ZNF615, TMEM268, ZNF585B, DNTTIP2, COA7, RRAGA, ETNK1, MLLT6, TENT4A, COMMD8, SMAD6, UNC5B, NEUROD1, SF3B6, FBXL3, TXN

Targets supported by Chimeric fragments, HITS-CLIP (13):
CPSF6, DPP9, EXOSC6, KRR1, MPHOSPH9, NR2F1, RBM3, SPIN1, SRSF5, SSR3, TP53BP2, ZC3H14, ZNF703

Targets supported by Chimeric fragments, HITS-CLIP, Microarrays, PAR-CLIP (1):
- CDS1 (CDP-diacylglycerol synthase 1)

Targets supported by Chimeric fragments, HITS-CLIP, PAR-CLIP (30):
ADD3 ANKRD40 ATXN1 BCL2L11 CA2 FAF2 FAM174A FERRY3 FRS2 GCLM GTF2A2 GTPBP10 IPO7 KLHL15 LNPK MOSPD2 MYO9A NUFIP2 PPP2CA RANBP6 RBBP6 RMND5A SAT1 SESTD1 STK24
STYX TCERG1 TMEM245 ZBTB41 ZCCHC9

Targets supported by Chimeric fragments, Microarrays (3):
- CDC73 (cell division cycle 73)
- NIBAN1 (niban apoptosis regulator 1)
- DUSP5 (dual specificity phosphatase 5)

Targets supported by Chimeric fragments, PAR-CLIP (12):
- ADO (2-aminoethanethiol dioxygenase)
- CAV2 (caveolin 2)
- CENPQ (centromere protein Q)
- DPH3 (diphthamide biosynthesis 3)
- HSP90AA1 (heat shock protein 90 alpha family class A member 1)
- MCL1 (MCL1 apoptosis regulator, BCL2 family member)
- MIS18A (MIS18 kinetochore protein A)
- NIP7 (nucleolar pre-rRNA processing protein NIP7)
- NOL7 (nucleolar protein 7)
- RBM12B (RNA binding motif protein 12B)
- TFDP1 (transcription factor Dp-1)
- TMEM123 (transmembrane protein 123)

Targets supported by HITS-CLIP (1579):
ABCA10, ABCB1, ABCD3, ABCF2-H2BK1, ABHD3, ABI2, ABR, ABRAXAS1, ACAA2, ACADSB, ACOT2, ACSL1, ACSL6, ACTR1B, ACTR2, ACVR1C, ADAM12, ADAM23, ADAMTS12, ADCY2, ADGRB3, ADGRL4, ADORA2B, ADSS2, AFF3,
AFG3L2, AGAP1, AGFG1, AGL, AGO3, AHDC1, AIF1L, AK5, AK6, AKAP10, AKAP5, AKT1, AKT3, ALCAM, ALDH1L2, ALG13, ALG9, AMER2, AMMECR1L, AMOT, ANGEL1, ANGEL2, ANGPT2, ANGPTL2, ANK2,
ANKH, ANKRA2, ANKRD28, ANO10, ANO4, ANOS1, ANP32E, ANTXR1, ANTXR2, ANXA5, AP3M1, AP5M1, APAF1, APBA1, APBB2, APC, APMAP, APOOL, AQP4, AR, ARB2A, ARF1, ARF6, ARFRP1, ARHGAP18,
ARHGAP20, ARHGAP21, ARHGAP23, ARHGAP32, ARHGEF12, ARHGEF7, ARHGEF9, ARID4B, ARIH1, ARIH2, ARK2C, ARL2BP, ARL6, ARMC9, ARMCX3, ARMCX5-GPRASP2, ARNT, ARPC4, ARPC5L, ARSK, ASAP2, ASB6, ASF1A, ASH1L, ASH2L,
ASPM, ATAD2B, ATAD5, ATE1, ATG4C, ATMIN, ATP10D, ATP11C, ATP1A1, ATP1B3, ATP2B3, ATP2B4, ATP6V0C, ATP6V1C1, ATP8A1, ATP8B4, ATPAF1, ATR, ATRN, ATRNL1, ATXN7, ATXN7L1, AUTS2, AXIN1, B3GALT1,
B3GALT2, B3GALT9, B3GAT1, BACE1, BACH2, BAG5, BARD1, BAZ1A, BBX, BCKDHB, BCL9, BCLAF1, BCLAF3, BCO2, BCOR, BDNF, BEND3, BEX1, BFAR, BICD1, BICRAL, BIRC2, BLTP2, BMPER, BOD1L1,
BORA, BRD1, BRF2, BRINP3, BSN, BTAF1, BTG1, BZW2, C11orf87, C15orf61, C19orf12, C1GALT1C1L, C6orf120, C6orf89, C9orf78, CA12, CAAP1, CACNA2D1, CACNB4, CACUL1, CADM2, CADM4, CADPS2, CALM3, CAMK2A,
CAMK4, CAMTA1, CAND1, CAPN2, CAPN7, CAPRIN2, CAPS2, CAPZA1, CARF, CAT, CAV1, CBX3, CCAR1, CCDC126, CCDC186, CCDC25, CCDC6, CCDC66, CCDC85A, CCL2, CCN2, CCNL2, CCP110, CCSER1, CCSER2,
CD109, CDC16, CDC25A, CDC37L1, CDC42BPA, CDC42BPB, CDC50A, CDK17, CDK2AP1, CDK5R1, CDKN2D, CDON, CDV3, CECR2, CELF2, CENPU, CEP128, CEP135, CEP170, CEP192, CEP20, CFAP47, CFAP97, CHD2, CHD6,
CHD8, CHEK2, CHKA, CHL1, CHM, CHMP1B, CHMP2B, CHRM2, CHRNB1, CHST11, CIAO2A, CIBAR1, CIPC, CLCN5, CLIC4, CLIP1, CLK2, CLK3, CLPX, CLU, CLVS2, CMKLR2, CMTM6, CNBP, CNDP1,
CNKSR2, CNOT6L, CNOT7, CNOT8, CNOT9, CNPY2, CNR1, CNTLN, CNTN5, CNTNAP4, CNTNAP5, COA4, COL11A1, COL12A1, COL19A1, COL24A1, COL4A1, COL6A3, COLEC12, COMMD3-BMI1, COPB1, COPS4, CORO1C, CPD, CPEB2,
CPEB4, CPLANE1, CPSF3, CRACD, CREB1, CRISPLD1, CRYBG1, CSAD, CSMD1, CSMD3, CSNK1G1, CSRNP3, CSTF2T, CTDSPL2, CTNNA3, CTPS1, CTSO, CTTNBP2NL, CUL2, CUL4B, CUZD1, CYB5A, CYB5R4, CYBRD1, CYCS,
CYLD, CYP1B1, CYP26B1, CYP4F22, CYP7B1, CYRIB, DACH1, DBR1, DCAF10, DCAF13, DCHS2, DCUN1D1, DCUN1D4, DCUN1D5, DDAH1, DDHD1, DDHD2, DDX1, DDX46, DDX50, DEK, DENND4C, DEPDC1, DERA, DET1,
DFFA, DGKD, DGKI, DHX32, DHX57, DIS3, DIXDC1, DKK3, DLG1, DLG2, DLGAP2, DLX2, DMRT2, DMTF1, DMXL1, DNA2, DNAJA2, DNAJB12, DNAJB9, DNAJC24, DNAJC27, DNAJC3, DNAJC6, DNAJC8, DNAL1,
DNM1, DNM1L, DNMT3A, DOCK1, DOK6, DPP10, DPY19L3, DSEL, DSTN, DTNA, DUS4L-BCAP29, DUSP7, DUSP8, DYM, DYNC1LI1, DYNC2H1, DYRK1A, DYRK1B, DZIP1, DZIP3, E2F3, E2F7, ECT2, EDRF1, EFNA2,
EFNA5, EFNB2, EGFR, EGR3, EID1, EIF1AY, EIF2S2, EIF3J, EIF3L, EIF4E3, EIF4EBP2, EIF4G3, ELAVL2, ELF2, ELK3, ELMOD1, ELMOD2, ELOA, ELOVL6, EML4, ENOPH1, ENPP2, ENPP4, ENSG00000173867, ENSG00000203546,
ENSG00000255330, ENSG00000255872, ENSG00000258465, ENSG00000258790, ENSG00000259522, ENSG00000266086, ENSG00000266302, ENSG00000267561, ENSG00000269242, ENSG00000273217, ENSG00000273398, ENSG00000276087, ENSG00000283321, ENSG00000283761, ENSG00000283765, ENSG00000283782, ENSG00000285897, ENSG00000285953, ENSG00000286231, ENSG00000288681, ENSG00000288684, ENSG00000289027, ENTPD5, EPB41L1, EPB41L3,
EPB41L4B, EPHA3, EPHA4, EPHA5, EPHA6, EPHA7, EPRS1, EPS15, ERBIN, ERC1, ERICH3, ERLIN1, ERP44, ERVK3-1, ESYT2, ETFA, ETNPPL, ETS2, EXOC2, F13A1, F2RL1, FAM117B, FAM135B, FAM13B, FAM13C,
FAM149B1, FAM153A, FAM171B, FAM199X, FAM222B, FAM24B-CUZD1, FAM47E-STBD1, FAM76A, FAT3, FAXC, FBN1, FBXL16, FBXO3, FBXO38, FBXO48, FBXW11, FCGR3A, FCHO2, FER, FERMT2, FGD4, FGD6, FHOD3, FIG4, FILIP1,
FKBP5, FLRT2, FLT1, FMNL2, FMR1, FOCAD, FOS, FOXF2, FOXG1, FOXN2, FOXN3, FOXO3B, FOXP1, FREM2, FSTL5, FUS, FUT9, FYB1, FYN, FYRD1, FZD10, FZD5, G3BP2, GABPA, GABRA1,
GABRA2, GABRA4, GABRG2, GALNT13, GALNT3, GALNT4, GALNT5, GARNL3, GART, GAS7, GCC2, GCNT4, GCOM1, GDPD1, GFOD1, GFPT1, GK, GLI3, GLIPR1, GLIS2, GLRB, GMDS, GNAI3, GNAQ, GNB4,
GNG12, GNL3, GNPAT, GNS, GOLGA8A, GOLGA8N, GOLPH3L, GORASP2, GPALPP1, GPATCH2L, GPATCH4, GPBP1L1, GPD2, GPR139, GPR161, GPR22, GPR27, GPRASP3, GPRIN3, GPSM2, GPX8, GREB1L, GRIA3, GRIA4, GRIN2B,
GRK3, GRSF1, GSAP, GSPT1, GTF2F2, GTF3C2, GTPBP4, GUCY1A1, GUCY1A2, H3C2, HACD3, HADHB, HAPLN1, HAUS2, HAUS3, HCN4, HDHD2, HEATR5A, HEATR5B, HECTD4, HERC1, HERC2, HERC3, HERC4, HERPUD2,
HES1, HGSNAT, HHIP, HIPK3, HK2, HLTF, HMGN4, HMGN5, HNRNPA2B1, HNRNPA3, HNRNPAB, HNRNPC, HNRNPL, HNRNPLL, HNRNPUL1, HNRNPUL2, HOOK3, HOXC13, HS3ST5, HS6ST3, HSDL2, HSPA9, HSPG2, HSPH1, HTR1F,
HTR2A, HTT, ID4, IER5L, IFIT1, IFITM1, IFNAR2, IFNAR2-IL10RB, IFT54, IFT70A, IFT70B, IFT80, IGF1R, IGFBP7, IK, IL1R1, IMPACT, ING1, INSM1, INSYN2B, INTS13, INTS6, IPMK, IPO11, IQGAP1,
IRX2, ITCH, ITGA6, ITPR1, ITPR2, ITSN1, JAM2, JAZF1, JKAMP, KALRN, KAT2B, KAT6A, KATNB1, KCNA1, KCNA4, KCNC1, KCNC2, KCND2, KCNK1, KCNMA1, KCNQ3, KCNQ5, KCNRG, KCNT2, KCNV1,
KDM1A, KDM2A, KDM3B, KDM4B, KDSR, KHDC4, KIAA0408, KIAA0586, KIAA1191, KIAA1217, KIAA1549L, KIDINS220, KIF13A, KIF15, KIF18A, KIF21A, KIF3A, KIF3B, KIF5A, KIF5C, KIFAP3, KLF12, KLF9, KLHDC1, KLHL13,
KLHL2, KLHL24, KLHL29, KLHL3, KLHL36, KLHL4, KMT2A, KMT5B, KNL1, KNTC1, KPNA3, KPNA6, L1CAM, LAMP2, LANCL1, LANCL3, LAP3, LAPTM4A, LARP1, LASP1NB, LCLAT1, LCORL, LDLRAD4, LEF1, LEMD3,
LGALSL, LGR5, LIFR, LILRB3, LIN54, LIPA, LIPH, LMAN1, LMBR1, LMBRD1, LMBRD2, LMLN, LMO7, LOXL2, LPAR1, LRBA, LRCH2, LRP1, LRP12, LRP1B, LRP6, LRP8, LRPPRC, LRRC17, LRRC28,
LRRC3B, LRRC57, LRRC7, LRRC8B, LRRC9, LRRFIP2, LRRK2, LRRTM2, LRRTM3, LRRTM4, LSM14A, LSM14B, LTA4H, LTBP1, LUC7L3, LUZP1, MADD, MAFG, MAMDC2, MAML2, MAMLD1, MAN1A1, MAN1A2, MAN1C1, MANEA,
MAOB, MAP1B, MAP1LC3B, MAP2, MAP2K4, MAP3K13, MAP3K21, MAP3K9, MAP4K3, MAP4K4, MAPK1IP1L, MAPK6, MAPK9, MAPRE1, MAPRE2, MARCHF7, MARCKS, MAS1, MAST4, MAT2A, MATCAP1, MATR3, MBD2, MBNL2, MBOAT2,
MBTD1, MCM8, MCTP1, MDFIC, MDGA2, MDN1, ME2, MECOM, MED10, MED12, MED14, MED25, MED29, MEDAG, MEMO1, MFHAS1, MGAT2, MIA3, MICU3, MIGA1, MINDY2, MINDY3, MIOS, MITF, MKX,
MLH3, MLLT1, MLLT3, MMADHC, MNAT1, MOAP1, MOBP, MOCS2, MON2, MPDZ, MPP3, MPZL3, MRTFB, MSANTD3, MSANTD3-TMEFF1, MSL1, MT-ND6, MTCL2, MTF1, MTFMT, MTHFD2L, MTMR12, MTRES1, MTREX, MTUS1,
MTX1, MTX3, MUC20, MYEF2, MYO1B, MYO1D, MYO1E, MYOM1, MYSM1, MYZAP, NAA30, NAA35, NADK2, NAE1, NAMPT, NAP1L1, NAP1L2, NAT10, NBEA, NCAM1, NCAM2, NCBP1, NCEH1, NCK1, NCOA1,
NCOA2, NCOR2, NDFIP1, NDFIP2, NDNF, NEDD4, NEDD4L, NEGR1, NEK4, NEMF, NF2, NFATC2, NFYB, NGLY1, NIPA2, NIPAL4, NLGN4X, NLK, NME5, NOG, NOL3, NOL8, NONO, NOTCH2, NOVA1,
NPAS2, NPAT, NPR1, NPTN, NR2C2, NR2E1, NRAP, NRBF2, NRN1, NRXN1, NRXN3, NSD1, NSUN3, NT5DC3, NTM, NTN4, NTPCR, NTRK3, NUDT16, NUMBL, NUP133, NUP155, NUP88, NYAP2, OGFOD1,
OGFRL1, OGT, OLA1, OLFM3, OPA1, OPCML, ORC5, OSBPL1A, OSBPL3, OSMR, P3H1, P4HA1, PAG1, PAIP2, PAK2, PAK5, PAM, PAPSS1, PARP9, PATL1, PBRM1, PBX3, PCCA, PCDH18, PCDHA10,
PCDHA12, PCDHA13, PCDHA2, PCDHA3, PCDHA4, PCDHA6, PCDHA7, PCDHA8, PCDHAC1, PCDHAC2, PCDHB13, PCDHB14, PCDHB3, PCGF3, PCLO, PCM1, PCNX1, PDCD6IP, PDE10A, PDE1A, PDE3A, PDE6B, PDE8B, PDF, PDGFA,
PDGFC, PDHA1, PDHX, PDK3, PDLIM5, PDPN, PDS5A, PDS5B, PDZD2, PEAR1, PEDS1, PEG3, PEX1, PEX3, PEX5L, PFDN1, PGGT1B, PGK1, PGRMC2, PHACTR3, PHC3, PHF12, PHF3, PHKB, PHLDA1,
PHLPP1, PHLPP2, PHTF2, PI15, PI4K2A, PI4K2B, PIGN, PIK3AP1, PIK3C3, PIK3CB, PIK3CG, PIK3R4, PIP4P2, PIP5K1B, PITHD1, PITPNB, PITPNM3, PKN2, PKP4, PLA2G4A, PLAC8, PLCB4, PLCG1, PLEKHA5, PLK4,
PLN, PLPP1, PLPPR4, PLS3, PLXNA2, PLXNA4, PLXNC1, PM20D2, PMP2, PMPCB, PMS1, PNPT1, PNRC2, POC1B-GALNT4, PODXL, POGZ, POLK, POLR2K, POMK, PPARA, PPFIBP1, PPIP5K2, PPM1E, PPM1L, PPME1,
PPP1CC, PPP1R12A, PPP1R12B, PPP1R21, PPP1R9A, PPP2R2A, PPP2R3A, PPP2R5C, PPP3CA, PPP3CB, PPP4R4, PPP6C, PPP6R3, PREP, PRIMPOL, PRKAG2, PRKCA, PRKG2, PRMT3, PROX1, PRP4K, PRR14L, PRRG1, PRUNE2, PSMA4,
PSMB3, PSMC6, PSMD10, PSMD6, PSME3IP1, PSPH, PTBP2, PTPN12, PTPN14, PTPN20, PTPN21, PTPN3, PTPRD, PTPRE, PTPRG, PTPRN2, PTPRO, PTPRR, PTPRT, PTPRZ1, PTS, PWWP3B, PYGO1, R3HCC1L, R3HDM1,
RAB10, RAB2A, RAB33B, RAB3B, RAB3C, RAB5C, RAB9B, RABEP1, RABGAP1L, RABIF, RAD23B, RAD50, RAD51C, RAD54L2, RAI1, RALBP1, RALGAPA2, RALGDS, RANBP2, RAP1B, RAP2A, RAPGEF6, RASA1, RASA2, RASA3,
RASAL2, RASL11B, RASSF2, RAVER2, RBBP4, RBFOX2, RBM24, RBM27, RBM5, RCAN1, RCHY1, RCOR1, RECK, REEP1, RELN, REPS1, REV3L, RFX3, RGCC, RGPD6, RGS14, RGS17, RGS4, RGS5, RGS7,
RHBDD1, RHEB, RHOQ, RHOU, RIC1, RIGI, RIMBP2, RIMOC1, RIMS2, RIOK1, RLF, RNF10, RNF103, RNF11, RNF115, RNF14, RNF144B, RNF180, RNF4, RNGTT, ROBO1, ROCK2, RPRD1A, RPS29, RPS6,
RPS6KA3, RPS6KA5, RRM1, RRN3, RRP8, RSBN1L, RSL24D1, RSPRY1, RSRC2, RSRP1, RUNDC3B, RUNX1T1, RUSC2, RYR2, SACM1L, SAMHD1, SBF2, SCAF11, SCG2, SCIN, SCLY, SCML2, SCN1A, SCN2A, SCN2B,
SCN3B, SCN8A, SCOC, SCP2, SCYL2, SDC2, SDHA, SEC14L2, SEC24A, SEC24C, SEC63, SEH1L, SEL1L3, SEMA3E, SENP7, SERBP1, SERPING1, SERTAD4, SEZ6, SEZ6L, SFMBT2, SFSWAP, SGCB, SGIP1, SGK1,
SGPP1, SH3BGRL2, SH3BP2, SH3BP4, SH3D19, SH3GL3, SHANK2, SHC3, SHCBP1, SHH, SHMT1, SIK2, SIMC1, SIRT1, SKA1, SKIDA1, SLBP, SLC12A5, SLC16A10, SLC1A3, SLC1A4, SLC20A1, SLC23A2, SLC24A2, SLC25A4,
SLC25A40, SLC26A2, SLC30A5, SLC33A1, SLC35F1, SLC36A4, SLC39A12, SLC4A4, SLC4A7, SLC6A17, SLC6A6, SLC6A8, SLC7A14, SLC7A6, SLC9A6, SLCO1A2, SLCO1C1, SLF1, SLF2, SLFN5, SLIT3, SLITRK1, SLITRK3, SLITRK4, SLITRK5,
SLK, SLU7, SMAD4, SMAD7, SMAD9, SMKR1, SMN2, SMNDC1, SMOC1, SMPD3, SMU1, SNAP29, SNRNP48, SNTG1, SNX13, SNX14, SNX4, SNX6, SOAT1, SOCS1, SORT1, SOX11, SOX2, SOX5, SP5,
SPART, SPAST, SPATA7, SPCS1, SPDL1, SPEF2, SPOCK1, SPON1, SPRED2, SPRY1, SPRY4, SPTAN1, SPTSSA, SRBD1, SREK1IP1, SRGAP2, SRGAP2B, SRP54, SRP68, SRP72, SRSF12, SRSF2, SRSF4, SS18L2, SSBP1,
SSTR2, SSX2IP, ST18, ST6GALNAC5, ST8SIA2, ST8SIA5, STARD8, STARD9, STAT1, STAT5B, STC1, STEAP4, STK40, STMN2, STOM, STRAP, STRIP2, STT3A, STXBP5L, SUMO2, SUN1, SUPT6H, SUPV3L1, SUV39H2, SYDE2,
SYNE1, SYNE2, SYNJ2BP, SYNM, SYT16, TAB3, TACC2, TADA2B, TAF1L, TAF2, TAF9B, TAFA2, TAPT1, TASOR, TAX1BP1, TBC1D1, TBC1D22B, TBC1D23, TBC1D2B, TBC1D4, TBC1D8B, TBCEL, TBL1XR1, TCAF1, TCP1,
TDP2, TECPR2, TENM1, TENT2, TET1, TFAP4, TFG, TGFBR1, TGFBR2, TGIF1, THNSL1, THOC5, THSD7B, THUMPD2, TIA1, TIAL1, TIAM1, TICAM1, TIFA, TIPRL, TJP1, TLCD4, TLE4, TM9SF2, TM9SF3,
TMA16, TMC7, TMED2, TMED4, TMED7, TMEFF1, TMEM106B, TMEM108, TMEM130, TMEM131, TMEM132B, TMEM164, TMEM167B, TMEM168, TMEM179B, TMEM196, TMEM200A, TMEM230, TMEM237, TMEM248, TMEM50A, TMEM63A, TMEM65, TMF1, TMOD2,
TMPO, TMTC1, TMTC3, TMX2-CTNND1, TMX4, TNFSF13B, TNIK, TNPO3, TNR, TNRC18, TNS1, TNS3, TOP2B, TOPORS, TOR1A, TOR1AIP1, TP53BP1, TP63, TPMT, TPP2, TRAPPC11, TRAPPC13, TRAPPC2B, TRIM44, TRIM59-IFT80,
TRMT13, TRMT5, TRMT6, TRRAP, TSNAX, TSPYL2, TSPYL4, TTC21B, TTC27, TTC28, TTC3, TTC39B, TTF2, TTN, TTPAL, TUT4, TXLNG, TXNDC15, TXNIP, TYW1, UBA3, UBE2D3, UBE2F-SCLY, UBE2H, UBE2J2,
UBE2N, UBE2QL1, UBE2V2, UBFD1, UBLCP1, UBR3, UBR4, UBR5, UBR7, UBXN4, UCHL5, UCK2, UEVLD, UGDH, UGT8, UHRF2, UIMC1, UNC13A, UNC13C, UNC50, UNC79, UNC80, UNKL, UPRT, USO1,
USP12, USP15, USP28, USP38, USP45, USP48, USP7, USP9X, USP9Y, USPL1, UST, UTP6, VAMP4, VAV3, VCPKMT, VKORC1L1, VMP1, VPS13A, VPS13C, VPS4B, VPS8, VTI1A, VWA5A, WASF1, WASF3,
WASL, WBP4, WDHD1, WDR17, WDR19, WDR35, WDR44, WDR47, WDR7, WIF1, WIPF3, WNT3, WNT5A, WSB1, XBP1, XIAP, XK, XKR6, XPO5, XPR1, XYLT1, YAP1, YEATS2, YIPF5, YWHAB,
ZBED4, ZBED8L, ZBTB10, ZBTB16, ZBTB2, ZBTB39, ZBTB44, ZBTB46, ZBTB5, ZC3H11A, ZC3H15, ZC4H2, ZCCHC7, ZDHHC15, ZDHHC17, ZDHHC2, ZDHHC9, ZEB2, ZFAND4, ZFAND6, ZFR, ZFYVE9, ZIC4, ZKSCAN2, ZKSCAN8,
ZMYM1, ZMYM4, ZMYND19, ZNF138, ZNF148, ZNF207, ZNF257, ZNF26, ZNF268, ZNF322, ZNF385D, ZNF407, ZNF449, ZNF521, ZNF528, ZNF592, ZNF609, ZNF654, ZNF655, ZNF704, ZNF727, ZNF736, ZNF780A, ZNF804A, ZNRF2,
ZSCAN25, ZSCAN26, ZWINT, ZZZ3

Targets supported by HITS-CLIP, Luciferase Reporter Assay, PAR-CLIP (2):
DICER1, ATM

Targets supported by HITS-CLIP, Microarrays (137):
- TMEM178B (transmembrane protein 178B)
- TBC1D9 (TBC1 domain family member 9)
- PPM1D (protein phosphatase, Mg2+/Mn2+ dependent 1D)
- CPT1A (carnitine palmitoyltransferase 1A)
- BRPF3 (bromodomain and PHD finger containing 3)
- MAGT1 (magnesium transporter 1)
- TMTC2 (transmembrane O-mannosyltransferase targeting cadherins 2)
- SUSD1 (sushi domain containing 1)
- TPD52L2 (TPD52 like 2)
- H2BC13 (H2B clustered histone 13)
- SLC12A6 (solute carrier family 12 member 6)
- GRHL2 (grainyhead like transcription factor 2)
- CLSTN2 (calsyntenin 2)
- GABRB3 (gamma-aminobutyric acid type A receptor subunit beta3)
- BAMBI (BMP and activin membrane bound inhibitor)
- DAAM1 (dishevelled associated activator of morphogenesis 1)
- CREG1 (cellular repressor of E1A stimulated genes 1)
- MYO5C (myosin VC)
- TASP1 (taspase 1)
- SYNPO2 (synaptopodin 2)
- METRNL (meteorin like, glial cell differentiation regulator)
- DHX40 (DEAH-box helicase 40)
- SMIM14 (small integral membrane protein 14)
- SIL1 (SIL1 nucleotide exchange factor)
- LIN7A (lin-7 cell polarity scaffold A)
- UBR2 (ubiquitin protein ligase E3 component n-recognin 2)
- PTPN1 (protein tyrosine phosphatase non-receptor type 1)
- BCAS1 (brain enriched myelin associated protein 1)
- SDC4 (syndecan 4)
- CDC50B (cell division cycle 50 P4-ATPase accessory subunit B)
- SPPL2A (signal peptide peptidase like 2A)
- PCDHA1 (protocadherin alpha 1)
- PLXDC2 (plexin domain containing 2)
- PLCB1 (phospholipase C beta 1)
- C1orf21 (chromosome 1 open reading frame 21)
- PPP1R2 (protein phosphatase 1 regulatory inhibitor subunit 2)
- PPM1H (protein phosphatase, Mg2+/Mn2+ dependent 1H)
- TFAP2C (transcription factor AP-2 gamma)
- ATL3 (atlastin GTPase 3)
- GPR158 (G protein-coupled receptor 158)
- UBE2Z (ubiquitin conjugating enzyme E2 Z)
- ZNF267 (zinc finger protein 267)
- TGFBI (transforming growth factor beta induced)
- ATXN7L3B (ataxin 7 like 3B)
- FMN1 (formin 1)
- NOL11 (nucleolar protein 11)
- OSTF1 (osteoclast stimulating factor 1)
- ABAT (4-aminobutyrate aminotransferase)
- PTP4A1 (protein tyrosine phosphatase 4A1)
- PCDHB2 (protocadherin beta 2)
- GID8 (GID complex subunit 8 homolog)
- SYT1 (synaptotagmin 1)
- DORIP1 (dopamine receptor interacting protein 1)
- RAP2C (RAP2C, member of RAS oncogene family)
- TC2N (tandem C2 domains, nuclear)
- ZNF512B (zinc finger protein 512B)
- PRORP (protein only RNase P catalytic subunit)
- DCDC2 (doublecortin domain containing 2)
- WASHC5 (WASH complex subunit 5)
- GALC (galactosylceramidase)
- ZNRF1 (zinc and ring finger 1)
- TRIM33 (tripartite motif containing 33)
- CDYL2 (chromodomain Y like 2)
- B3GALNT1 (beta-1,3-N-acetylgalactosaminyltransferase 1 (Globoside blood group))
- ZFP36L2 (ZFP36 like 2 zinc finger CCCH-type)
- H2BC7 (H2B clustered histone 7)
- NKAP (NFKB activating protein)
- USP32 (ubiquitin specific peptidase 32)
- LONRF2 (LON peptidase N-terminal domain and ring finger 2)
- MACO1 (macoilin 1)
- PLCXD3 (phosphatidylinositol specific phospholipase C X domain containing 3)
- TIMM8A (translocase of inner mitochondrial membrane 8A)
- ONECUT2 (one cut homeobox 2)
- SLC9A7 (solute carrier family 9 member A7)
- BRIP1 (BRCA1 interacting DNA helicase 1)
- PCDHA5 (protocadherin alpha 5)
- SYTL5 (synaptotagmin like 5)
- ADK (adenosine kinase)
- MFSD11 (major facilitator superfamily domain containing 11)
- RSBN1 (round spermatid basic protein 1)
- ZMYM5 (zinc finger MYM-type containing 5)
- PRKAA1 (protein kinase AMP-activated catalytic subunit alpha 1)
- NECAB1 (N-terminal EF-hand calcium binding protein 1)
- ZNF443 (zinc finger protein 443)
- REEP3 (receptor accessory protein 3)
- CAMK2N1 (calcium/calmodulin dependent protein kinase II inhibitor 1)
- FAM91A1 (family with sequence similarity 91 member A1)
- HHEX (hematopoietically expressed homeobox)
- PDCD4 (programmed cell death 4)
- PABIR2 (PABIR family member 2)
- ABCA5 (ATP binding cassette subfamily A member 5)
- SVIL (supervillin)
- PRKAR2B (protein kinase cAMP-dependent type II regulatory subunit beta)
- MBD5 (methyl-CpG binding domain protein 5)
- METTL18 (methyltransferase 18, RPL3 N3(tau)-histidine)
- CD36 (CD36 molecule (CD36 blood group))
- MMP16 (matrix metallopeptidase 16)
- STAM2 (signal transducing adaptor molecule 2)
- MYO6 (myosin VI)
- TRIQK (triple QxxK/R motif containing)
- LEO1 (LEO1 component of Paf1/RNA polymerase II complex)
- SMIM30 (small integral membrane protein 30)
- NT5DC1 (5'-nucleotidase domain containing 1)
- TRERF1 (transcriptional regulating factor 1)
- ZNF43 (zinc finger protein 43)
- ADAMTS9 (ADAM metallopeptidase with thrombospondin type 1 motif 9)
- PCDHA11 (protocadherin alpha 11)
- VEGFC (vascular endothelial growth factor C)
- MTSS1 (MTSS I-BAR domain containing 1)
- ADCY9 (adenylate cyclase 9)
- AMIGO2 (adhesion molecule with Ig like domain 2)
- ABCG2 (ATP binding cassette subfamily G member 2 (JR blood group))
- CGN (cingulin)
- ISOC1 (isochorismatase domain containing 1)
- LNX2 (ligand of numb-protein X 2)
- ALG6 (ALG6 alpha-1,3-glucosyltransferase)
- TRPM7 (transient receptor potential cation channel subfamily M member 7)
- MTARC1 (mitochondrial amidoxime reducing component 1)
- ERBB4 (erb-b2 receptor tyrosine kinase 4)
- IRS1 (insulin receptor substrate 1)
- NCOA3 (nuclear receptor coactivator 3)
- SLC25A24 (solute carrier family 25 member 24)
- EOMES (eomesodermin)
- DNAJC22 (DnaJ heat shock protein family (Hsp40) member C22)
- SLC16A14 (solute carrier family 16 member 14)
- PPP1R3E (protein phosphatase 1 regulatory subunit 3E)
- ADAMTS19 (ADAM metallopeptidase with thrombospondin type 1 motif 19)
- APH1B (aph-1B gamma-secretase subunit)
- ARCN1 (archain 1 coat protein complex I subunit delta)
- PAIP1 (poly(A) binding protein interacting protein 1)
- RAB9A (RAB9A, member RAS oncogene family)
- MED13 (mediator complex subunit 13)
- TM9SF1 (transmembrane 9 superfamily member 1)
- PPP2R5A (protein phosphatase 2 regulatory subunit B'alpha)
- RETREG1 (reticulophagy regulator 1)
- SLC12A2 (solute carrier family 12 member 2)
- RNF152 (ring finger protein 152)

Targets supported by HITS-CLIP, Microarrays, PAR-CLIP (66):
- DENND1B (DENN domain containing 1B)
- ARID3A (AT-rich interaction domain 3A)
- CTR9 (CTR9 component of Paf1/RNA polymerase II complex)
- PCDH7 (protocadherin 7)
- TRIM59 (tripartite motif containing 59)
- STK26 (serine/threonine kinase 26)
- NETO2 (neuropilin and tolloid like 2)
- DYNC2LI1 (dynein cytoplasmic 2 light intermediate chain 1)
- RC3H1 (ring finger and CCCH-type domains 1)
- SLC30A1 (solute carrier family 30 member 1)
- ATP2B1 (ATPase plasma membrane Ca2+ transporting 1)
- ZNF595 (zinc finger protein 595)
- YTHDF1 (YTH N6-methyladenosine RNA binding protein F1)
- PNP (purine nucleoside phosphorylase)
- ERBB3 (erb-b2 receptor tyrosine kinase 3)
- BCL2 (BCL2 apoptosis regulator)
- TMEM267 (transmembrane protein 267)
- ARFGEF2 (ARF guanine nucleotide exchange factor 2)
- STX6 (syntaxin 6)
- LIPT1 (lipoyltransferase 1)
- ZNF24 (zinc finger protein 24)
- MYLIP (myosin regulatory light chain interacting protein)
- MSI2 (musashi RNA binding protein 2)
- HIPK1 (homeodomain interacting protein kinase 1)
- SPOPL (speckle type BTB/POZ protein like)
- BAZ2B (bromodomain adjacent to zinc finger domain 2B)
- ARL5B (ARF like GTPase 5B)
- NFIL3 (nuclear factor, interleukin 3 regulated)
- SLC44A2 (solute carrier family 44 member 2 (CTL2 blood group))
- ELF1 (E74 like ETS transcription factor 1)
- RHOBTB3 (Rho related BTB domain containing 3)
- RAB18 (RAB18, member RAS oncogene family)
- BMI1 (BMI1 proto-oncogene, polycomb ring finger)
- SLC38A2 (solute carrier family 38 member 2)
- BPTF (bromodomain PHD finger transcription factor)
- SPAG1 (sperm associated antigen 1)
- CLTC (clathrin heavy chain)
- MAP7 (microtubule associated protein 7)
- REL (REL proto-oncogene, NF-kB subunit)
- SLC35F5 (solute carrier family 35 member F5)
- RAB22A (RAB22A, member RAS oncogene family)
- NR2F2 (nuclear receptor subfamily 2 group F member 2)
- DECR1 (2,4-dienoyl-CoA reductase 1)
- PCBP2 (poly(rC) binding protein 2)
- HNRNPH2 (heterogeneous nuclear ribonucleoprotein H2)
- NEXMIF (neurite extension and migration factor)
- TET2 (tet methylcytosine dioxygenase 2)
- NRAS (NRAS proto-oncogene, GTPase)
- ARHGAP12 (Rho GTPase activating protein 12)
- VAPB (VAMP associated protein B and C)
- MRPS23 (mitochondrial ribosomal protein S23)
- RRP15 (ribosomal RNA processing 15 homolog)

microRNA: hsa-miR-374a-5p
